GO term: alcohol O-acetyltransferase activity
Species: Aspergillus nidulans FGSC A4
Database: Gene Ontology annotations
Description: Catalysis of the reaction: acetyl-CoA + an alcohol = CoA + an acetyl ester.
Identifier: GO:0004026
Parent terms: is a O-acetyltransferase activity; is a alcohol O-acyltransferase activity
Aspect: molecular function
Evidence codes: IEA electronic annotation

Genes annotated directly (1):
- ANIA_06555 (putative hydrolase, alpha/beta fold family): enables, IEA
